haptoglobin-hemoglobin complex
Mus musculus, Gene Ontology annotations

A protein complex formed by the stable binding of a haptoglobin to hemoglobin.

Identifier: GO:0031838
Parent terms: is a protein-containing complex
Aspect: cellular component
Evidence codes: IBA biological aspect of ancestor; ISO sequence orthology

Genes annotated directly (8):
- Hbb-bh2 (hemoglobin beta, bh2): part of, ISO
- Hp (haptoglobin): part of, ISO
- Hbb-y (hemoglobin Y, beta-like embryonic chain): part of, IBA
- Hbb-bh1 (hemoglobin Z, beta-like embryonic chain): part of, IBA
- Hbb-b2 (hemoglobin, beta adult minor chain): part of, IBA; ISO
- Hbb-b1 (hemoglobin, beta adult major chain): part of, IBA; ISO
- Hba-a1 (hemoglobin alpha, adult chain 1): part of, IBA; ISO
- Hba-x (hemoglobin X, alpha-like embryonic chain in Hba complex): part of, IBA
